Organism: Candida albicans SC5314
Source: Gene Ontology annotations
Aspect: biological process
Evidence codes: IEA electronic annotation

Genes annotated directly (1):
- TPK2 (cAMP-dependent protein kinase catalytic subunit): acts upstream of or within, IEA

GO term: negative regulation of gluconeogenesis
Any process that stops, prevents, or reduces the frequency, rate or extent of gluconeogenesis.
Identifier: GO:0045721
Synonyms: down regulation of gluconeogenesis; down-regulation of gluconeogenesis; downregulation of gluconeogenesis
Parent terms: is a regulation of gluconeogenesis; is a negative regulation of biosynthetic process; is a negative regulation of carbohydrate metabolic process; is a negative regulation of small molecule metabolic process
Regulates: negatively regulates gluconeogenesis
